Organism: Homo sapiens
Source: Enrichr library Tissue Protein Expression from Human Proteome Map
Set type: proteins with high abundance in a cell line or tissue by mass spectrometry
Resource: http://www.humanproteomemap.org/index.php

Genes (301):
AACS, ABHD15, ABHD3, ADAM33, AGFG2, ALG9, ALOXE3, ALPK2, AMOT, ANAPC1, ANKRD26, ANKRD54, APC, APH1A, APOA5, ARC, ATP2C2, ATP6V0A4, B4GALNT4, BLTP1, BRD10, BRPF3, BTRC, C12orf75, C18orf32,
C19orf53, C4orf54, C8orf33, CABYR, CALML5, CAMK4, CCDC15, CCDC51, CCDC97, CCN5, CCNDBP1, CCNH, CCNL2, CCNT1, CDC42EP3, CEP112, CEP85, CES3, CHLSN, CHMP4C, CHPF, CIP2A, CLYBL, CNOT6, CNOT6L,
COL14A1, CSF1, CSPG4, CTCFL, CTU2, CYP26C1, CYP2C19, DCAF11, DCUN1D2, DDB2, DDN, DDX54, DDX56, DENND5A, DGKI, DHRSX, DHTKD1, DNAH10, DNAH14, DNASE2, DRC9, EFCAB5, EFR3B, EIF1AD, EIF4ENIF1,
ELAPOR1, EMC10, ENPP2, EPG5, ERCC1, ESS2, FAM161A, FANCD2, FBXO45, FBXW11, FHAD1, FRMD4A, GALNS, GCM1, GFER, GGPS1, GINS1, GNPTG, GPS2, GREB1, GTF2H1, GTF2H2, GTF2H2C, GULP1, HMMR,
IDNK, IFI44L, IFIT1B, IL10, INTS8, INTS9, ISM2, JMJD6, JTB, KCNC4, KCNH1, KCTD5, KDM3A, KIF16B, KIF22, KIFAP3, KLHDC10, KLHL22, KNL1, KRABD3, KRR1, LATS1, LMTK2, LOC730268, LONRF2,
LRCH3, LRIG1, LYPD4, MAN1A2, MAN2B2, MANSC1, MAP3K1, MCAT, MCC, MCEE, MED12L, MED15, MED22, MGAT4A, MIB1, MRPL20, MRPL40, MRPL9, MTRR, MTUS1, MYO19, MYO3A, NAA11, NAGS, NCOA2,
NCOA7, NDRG4, NECAP1, NFRKB, NFYB, NHLRC3, NHSL3, NMRAL1, NOC2L, NOL9, NOS3, NOSTRIN, NR2C1, NUDT15, NUDT18, NWD1, NYAP1, NYNRIN, PABPN1L, PAG1, PARS2, PDE4DIP, PGAP1, PHACTR4, PHKA1,
PI4KB, PIK3C2A, PIKFYVE, PIP5K1B, PKN3, PLEKHG4B, PLVAP, PMF1, PMF1-BGLAP, PNO1, POLA2, POLR3G, PPIG, PREX2, PRIM1, PRKAG3, PTCD1, PTCH1, PTRH1, PYGO2, QRICH2, QSOX2, RAB39A, RALGPS2, RARA,
RBMS2, REEP1, RETSAT, RHBDF2, RIBC2, RIOK1, RIOX1, RPAP1, RPL37A, RSRC2, RUNDC1, RWDD4, S100A13, SAMD15, SEC14L4, SEC14L6, SERF2, SERINC1, SETDB1, SGF29, SHARPIN, SHB, SHF, SIPA1L2, SLC28A2,
SLC29A3, SNRNP35, SNRPG, SPATS2, SPG7, SRD5A3, SSBP3, STEEP1, SUDS3, SUPT4H1, TAF12, TAF9, TBC1D10A, TCL1A, TDP2, TDRKH, TENM1, TENM2, TENT4B, TEPSIN, TEX2, TFE3, TIMM10B, TMC8, TMEM147,
TMEM223, TMEM230, TMEM35B, TMEM70, TOE1, TOM1L1, TPRA1, TRPS1, TSR2, TXNIP, UBAP2, UBFD1, UBL3, UFSP2, UNC119, UNC5D, USP16, USP32, WDR64, WDR90, WRNIP1, XIAP, YAF2, YIPF3, YPEL5,
ZBBX, ZBTB7B, ZCCHC2, ZDHHC13, ZDHHC2, ZFHX4, ZFP36L2, ZMYND11, ZNF117, ZNF18, ZNF227, ZNF34, ZNF362, ZNF408, ZNF417, ZNF44, ZNF480, ZNF512, ZNF552, ZNF587, ZNF587B, ZNF598, ZNF671, ZNF776, ZNF791,
ZNF814

Set: monocytes
